Organism: Caenorhabditis elegans
Source: WormEnrichr library Phenotypes WormBase 2018
Set type: genes associated with a phenotype

Genes (275):
abcf-1, aco-2, acs-1, act-4, act-5, adr-1, agef-1, air-1, algn-2, ani-2, apb-1, apc-2, aps-1, aps-3, arf-1, arf-5, arp-11, atad-3, atln-1, atp-4, C05C8.7, C11E4.6, C14C11.4, C36A4.4, C37C3.2,
C47G2.3, C49A9.9, C56A3.10, C56A3.8, C56A3.9, cap-1, cars-1, cars-2, cbd-1, ccf-1, cct-1, cct-2, cct-5, cct-6, cct-7, cct-8, cdc-26, cgh-1, chc-1, chs-2, clec-208, cogc-2, cogc-4, copb-2, copd-1,
csn-6, cyb-1, cyb-3, cyk-3, cyk-4, cyk-7, D2005.1, dad-1, dgtr-1, dhc-1, dlc-1, dut-1, dvc-1, dyn-1, E02H9.3, ect-2, eef-1G, eef-2, egg-4, egg-5, egg-6, egl-45, eif-1, eif-2Bdelta, eif-2gamma,
eif-3.B, eif-3.D, eif-3.E, erm-1, etc-1, etr-1, evl-20, exos-9, F10E7.3, F21D5.7, F22G12.3, F35C5.3, F38A1.8, F40H6.6, F48G7.5, F59H6.3, fars-1, fasn-1, fbxa-215, fdps-1, fem-3, fos-1, gap-2, gars-1, gbf-1,
gei-4, gfat-1, gfat-2, gld-1, gld-2, gld-3, glp-4, gna-2, hcp-3, hel-1, hmgr-1, hmgs-1, hrpr-1, hsp-1, hsp-90, hst-1, ifet-1, iff-1, ifg-1, ima-3, ints-4, itr-1, K06B9.2, K10F12.6, kars-1,
kdp-1, knl-2, let-502, let-526, let-754, let-765, let-767, lin-45, lmn-1, lpd-7, mam-4, mcm-6, mdt-15, mdt-17, mdt-19, mek-2, mfsd-13.2, mpk-1, mrg-1, mrpl-47, nars-1, ndab-2, nhr-112, nhr-23, nkb-1,
nmt-1, nmy-2, noah-2, noca-1, nssp-34, nud-1, oma-1, orai-1, osgn-1, ostb-1, ostd-1, paa-1, pab-1, pap-1, pcf-11, perm-1, perm-5, pes-8, pgm-3, pigb-1, plk-1, pnk-1, pop-1, pqn-80, ptr-2,
puf-11, puf-3, R186.3, R186.8, rab-11.1, rab-5, rab-8, ral-1, ran-2, rars-1, rga-3, rhgf-3, rho-1, ribo-1, rmd-1, rog-1, rpc-2, rpl-21, rpl-36, rpl-7, rplp-0, rps-11, rps-12, rps-13, rps-17,
rps-18, rps-28, rps-29, rpsa-1, rrsr-1, sar-1, sca-1, sec-12, sec-23, sec-24.1, sec-24.2, sec-61.A, sly-1, smgl-1, snr-1, snr-4, snr-6, snx-14, spin-2, sqt-1, srpa-68, stt-3, syf-1, syx-5, szy-4,
T01C3.11, T02H6.11, T02H6.3, T04A8.7, T07D10.8, T07G12.8, T11G6.5, tag-335, tat-5, tba-1, tbg-1, teg-4, thoc-2, tkr-3, tln-1, tpxl-1, trd-1, ttr-14, txdc-9, unc-32, unc-37, unc-45, utp-14, vha-1, vha-10,
vha-12, vha-13, vha-17, vha-19, vha-8, vha-9, vps-45, vtip-1, W02A11.6, wee-1.3, Y32G9B.1, Y39B6A.49, Y41E3.1, Y51A2A.4, Y51H7C.41, Y54G2A.15, Y54H5A.2, Y57G7A.5, Y73B3A.9, Y75B12A.1, ykt-6, ZC247.1, ZC376.8, ZK686.3, zmp-2

Set: germline nuclear positioning variant WBPhenotype:0001952
